Organism: Arabidopsis thaliana
Source: Plant Cistrome DAP-seq (O'Malley et al. 2016)
Assay: DAP-seq on native, methylated leaf genomic DNA
Peaks: 1461
Target rule: peak summit from 1,000 bp upstream to 200 bp downstream of the gene start

Genes with a peak near their start (494):
AT3G60897, AT1G65080, AT1G20110, AT1G11540, AT1G78995, AT1G02410, CRF8, AT1G48770, AGO2, AT2G43340, AT3G20300, AT3G56290, AT5G04000, TIR1, AT1G47497, AT4G30310, AT1G78990, AT5G64572, AT5G25070, AT5G20660, AT3G21380, AT5G23250, RPE, AT3G48490, AT1G31220,
AT3G12260, AT4G16710, AT1G20580, AT1G33290, AT3G54085, PRX52, BSK10, AT1G06030, AT5G14860, TCP8, AT5G27970, AT1G11740, AT1G12130, AT1G65030, AT1G04445, AT3G01705, CNGC18, AT2G17030, PDIL5-1, AT5G55600, AT1G27520, AT3G49370, AT5G62370, AT4G02820, TRXF1,
AT5G02890, AT3G04650, IQD27, PLP3b, PSB27, AT4G02370, MAP70-2, LSP1, SLD2, AT1G06002, AT2G21340, AIR9, AT5G14720, AT3G08920, CAT6, AT3G10526, AT3G60410, AT1G54320, FACE2, DPMS1, AT1G18680, AT3G49080, AT1G03150, AT3G05470, SKU5,
ABCB20, J11, CXIP4, AT4G30100, APG10, MKK5, EXL5, AT5G39535, AAE7, AT4G25290, GMII, SLP1, RIC3, PUP5, SCAMP2, XXT4, PHT3;3, LBD11, AT4G03620, AT3G41979, AT2G03410, SIP1, AT5G01712, NF-YC1, VHA-C3,
PRMT3, SERAT3;2, UBQ4, AGT2, AT4G25386, AT5G49640, HKL3, AT3G61280, AKR2, IMD3, AT1G72160, AT5G62290, ATSERAT3;1, AT5G60840, TMN7, AT2G36130, SWI3B, PRP40C, AT3G44950, AT5G01710, ABCE3, TLP7, ATDAD1, ABCG8, AT1G03810,
CLH1, AT5G18340, AT4G30097, AT2G46308, AT4G03100, AT3G09060, E2F1, U11/U12-31K, HDA18, AT1G18170, AT3G56810, BPS2, AFH14, VIT1, TIL1, AT2G33847, AT2G36240, CINV1, AT3G59300, AT2G41760, AT5G15220, RUP2, AT4G38552, AT3G25610, AT2G35460,
AT3G61260, AT5G15070, AT5G02815, RALF23, AT4G17085, AT2G36026, AT1G49580, SDH4, AT3G03456, TED3, mtLPD1, AT2G17020, RAP2.12, AT4G21660, AT1G14780, AT5G15060, BSK1, RABA4B, AT2G02061, XXT3, AT2G19630, AT5G09450, AT5G60460, EMB2730, AT1G19490,
PYL13, AT1G32120, PLAT1, CAT7, AHG2, AT5G08680, AT5G64730, EXO84B, AT3G04350, AT1G08845, AT5G09445, AT1G45165, AT4G03630, SAP, TMN1, AT2G21290, AT1G11640, AT3G18230, AT3G16350, AT3G58660, AT3G51990, AT5G01910, AT3G22980, AT1G72170, FHY1,
ERF10, AT1G11630, RMI1, AT4G38560, AT1G08870, AT1G19680, BZIP25, AT3G61560, AMR1, AT3G05000, AT5G18320, AT5G64320, LOH1, AT1G02405, AT5G23130, SEC15B, AT2G41231, TIM23-2, TEL2, AT3G15780, AT3G01435, AT3G51980, OEP6, Tic20-I, ACA8,
AT1G36980, AT4G18680, AT3G49100, MGT4, AT4G22350, ADS2, AT2G34360, AT4G25300, IQD25, AT5G43245, PSAD-1, AT5G55800, SP1L4, AT5G62065, AT3G61010, AT3G30380, ELF7, CLC-E, AT1G66820, AT5G08720, NF-YC4, COP13, SHH2, AT1G53530, DFL1,
MAPKKK18, AT5G44540, UPL1, AT2G23321, AT1G05060, AT1G14560, bZIP16, AT1G23780, delta-ADR, AT5G52420, NF-YC13, AKINBETA1, AT2G05500, AT1G11380, ADT6, AT1G10140, AT4G31530, MED22B, AT2G23390, AT5G28040, PAPS2, AT5G61412, AT5G09443, AT3G19630, AT1G66245,
GCN2, NHL3, GSL1, E2F3, NTRA, LFR, BARD1, EXP3, AT4G31520, SHW1, AT1G48570, AAE5, AT3G06545, AT5G55790, AT5G19050, AT4G15650, AT3G04500, AT5G18200, RPH1, AT1G68360, AT5G53850, AT4G02940, AT3G45880, RALFL25, AT2G30560,
AT3G29644, AT3G05570, AT3G60200, AT1G79070, RAD23C, AT1G79660, AT2G35920, CDPK6, EC1.5, AT3G56300, CIP8, AT5G18190, PCFS4, AT2G04845, Phox4, AT5G25800, AT5G41020, emb2411, PERK14, ATS1, AT1G71180, ATXR2, MDAR6, AT1G72740, AT1G30130,
AT3G21215, AT4G15750, emb1513, AT4G15640, JMJ14, PREP2, AT3G52730, AT3G07185, emb2737, AT1G11175, ESP4, AT2G22201, ZAT7, RSW10, AT3G05937, AT1G64107, PRR7, FMO GS-OX5, AT4G18692, BGLU19, AT4G25410, AT1G11510, AT2G41225, CLPP6, AGO3,
AT1G04930, AT5G14850, AT1G80060, AT1G13610, AT2G48060, SULA, AT1G53645, OTP85, AT2G25130, WRKY29, AT2G17650, CBL3, AT1G63850, AT1G79075, RAD23B, RS2Z32, AT5G65615, AT3G28330, PYL7, HEXO3, AT5G14240, AT1G65020, PDE312, AT4G27350, GNA1,
GLIP6, CCR3, AT1G05136, AT2G30362, AT2G13440, SPL7, AT2G29510, AT4G16748, AT1G04945, AT5G25080, AT3G49890, AT3G21371, AT5G61865, CHR4, AT4G31020, AT5G63620, AT5G07950, AT1G02710, AT1G07310, AT3G08640, WOX11, WRKY7, AT5G08670, AT5G61490, AT1G54215,
PRA1.H, AT3G21610, AT2G29500, CIPK18, AT2G01023, AT1G44740, PRS3, ELF9, AT4G39986, AT5G06865, AT3G50140, YCF37, AT4G10010, AT1G09520, AT1G32220, AT2G37840, AT5G16375, AT2G23348, AT3G44150, AT1G11520, PRMT10, BPC5, FBS4, MAPKKK15, AT4G39672,
AT1G74060, LCBK2, AT3G07180, AT2G35540, AT5G63550, AT3G04890, SUS2, ATMPK8, LysoPL2, AT4G02760, LBD4, AT1G64430, AT1G68200, DRNL, AT3G48800, AT5G07960, AT2G44940, AT2G36885, AT2G35900, STN8, ALKBH2, AT3G02740, AT5G62200, AT3G46570, AT3G54625,
CPISCA, PHT4;3, AT3G50430, AT1G27880, 3BETAHSD/D2, AGT3, AT2G22425, Cand7, CPNIFS, MOP10, AT1G30890, AT5G08535, AT2G21780, AT2G35450, AT1G77200, AT1G30880, AT3G55160, AT4G06599, AT1G45160, SNRK2.4, AT5G14140, AT5G05370, AT3G15520, AT3G48810, AT1G20100,
AT-HSFA5, AT2G14878, GH9B6, AT5G42610, EXO70B2, AT1G68238, AT1G08890, NDPK2, AT3G58980, AT1G12800, ENODL18, LpxB, GCL2, AT4G11870, AT1G15150, AT1G16445, AT1G63240, PP2-B1, AT1G12855

Regulon: LOB binding targets
Family: LOBAS2
Product: Lateral organ boundaries (LOB) domain family protein
GEO sample: GSM1925392
